Organism: Drosophila melanogaster
Source: Alliance of Genome Resources disease annotations
Evidence codes: IEA electronic annotation

Associated genes (1):
- Psn (Presenilin): implicated via orthology, IEA based on PSEN2 (Hsa)

Disease: dilated cardiomyopathy 1V
A dilated cardiomyopathy that has material basis in mutation in the PSEN2 gene on chromosome 1q31-q42.
Identifier: DOID:0110427
Synonyms: CMD1V
Parent terms: is a autosomal dominant disease; is a dilated cardiomyopathy
